GO term: endothelial cell chemotaxis
Species: Sus scrofa
Database: Gene Ontology annotations
Description: The directed movement of an endothelial cell guided by a specific chemical concentration gradient. Movement may be towards a higher concentration (positive chemotaxis) or towards a lower concentration (negative chemotaxis).
Identifier: GO:0035767
Parent terms: is a endothelial cell migration; is a cell chemotaxis
Aspect: biological process
Evidence codes: IEA electronic annotation; ISS sequence or structural similarity

Genes annotated directly (1):
- VEGFA (vascular endothelial growth factor A): involved in, IEA; ISS (part of cellular response to vascular endothelial growth factor stimulus); ISS

Genes annotated directly: involved in, IEA (4):
CCN3, GAB1, RAB13, NRP1
